# ML169 Analog

Organism: Homo sapiens
Source: Probes & Drugs

Targets (6):
- ALDH1A1 (aldehyde dehydrogenase 1 family member A1): biochemical pActivity 4.4
- CHRM1 (cholinergic receptor muscarinic 1): cellular pActivity 5.03
- LMNA (lamin A/C): biochemical pActivity 4.85
- PTPN11 (protein tyrosine phosphatase non-receptor type 11): biochemical pActivity 5.0
- RECQL (RecQ like helicase): biochemical pActivity 4.5
- TSHR (thyroid stimulating hormone receptor): biochemical pActivity 4.6
